membrane attack complex
Gallus gallus, Gene Ontology annotations

A protein complex produced by sequentially activated components of the complement cascade inserted into a target cell membrane and forming a pore leading to cell lysis via ion and water flow.

Identifier: GO:0005579
Synonyms: MAC; TCC; terminal complement complex
Parent terms: is a pore complex; is a plasma membrane protein complex
Aspect: cellular component
Evidence codes: IBA biological aspect of ancestor; IEA electronic annotation

Genes annotated directly (1):
- C5 (complement component 5): part of, IEA

Genes annotated directly: part of, IEA; IBA (5):
- C7 (complement C7)
- C8A (complement C8 alpha chain)
- C8B (complement C8 beta chain)
- C6 (complement C6)
- C8G (complement C8 gamma chain)
